Therapeutic Target Database, clinical trial target

Drugs by highest clinical status
Phase 1: SUN-N8075 (inhibitor)
Discontinued in Phase 1: AC3056 (inhibitor)


Target: Oxidative stress (OS)
